Pathway: UDP-glucose conversion
Species: Mus musculus
Database: MouseCyc, ConsensusPathDB

Genes (7):
- Pgm2l1 (phosphoglucomutase 2-like 1)
- Pgm2 (phosphoglucomutase 2)
- Pgm1 (phosphoglucomutase 1)
- Pgm3 (phosphoglucomutase 3)
- ENSMUSG00000116466
- Ugp2 (UDP-glucose pyrophosphorylase 2)
- Pgm5 (phosphoglucomutase 5)
